# Malignant lymphoma, lymphocytic, intermediate differentiation, diffuse

Organism: Homo sapiens
Source: DisGeNET, all sources
Class: Neoplastic Process

Score 0.3 or more (16):
- ATM (ATM serine/threonine kinase)
- CCND1 (cyclin D1)
- PIK3CD (phosphatidylinositol-4,5-bisphosphate 3-kinase catalytic subunit delta)
- MTOR (mechanistic target of rapamycin kinase)
- NOTCH1 (notch receptor 1)
- CTNNB1 (catenin beta 1)
- GSK3B (glycogen synthase kinase 3 beta)
- WNT3 (Wnt family member 3)
- ARHGAP29 (Rho GTPase activating protein 29)
- UBR5 (ubiquitin protein ligase E3 component n-recognin 5)
- WNT10A (Wnt family member 10A)
- AK1 (adenylate kinase 1)
- BIRC3 (baculoviral IAP repeat containing 3)
- EIF4E (eukaryotic translation initiation factor 4E)
- EIF4EBP1 (eukaryotic translation initiation factor 4E binding protein 1)
- SYK (spleen associated tyrosine kinase)

Score 0.1 to 0.3 (7):
- BCL2 (BCL2 apoptosis regulator)
- BTK (Bruton tyrosine kinase)
- IGH (immunoglobulin heavy locus)
- MYC (MYC proto-oncogene, bHLH transcription factor)
- SOX11 (SRY-box transcription factor 11)
- TP53 (tumor protein p53)
- C11orf65 (chromosome 11 open reading frame 65)

Score below 0.1, mostly text-mined (273):
MS4A1, MME, KRT20, CCND2, MDM2, CDKN2A, FCER2, EZH2, FH, MCL1, PIK3CA, PIK3CB, PIK3CG, CLEC4D, SMUG1, CDK4, HSP90AA1, PMAIP1, STAT3, BCL2L11, AICDA, PARP1, BCL6, BMI1, CD19,
CHEK1, IFI27, PSMD9, XPO1, CDR3, PRMT5, ZNRD2, DCTN6, IGHV3-69-1, TMED7, RTEL1, TICAM2, TMED7-TICAM2, COMMD3-BMI1, H3P23, AKT1, ATR, CCND3, CD5, CD40LG, CDKN1B, CDKN2B, SLC29A1, HTC2, IGF1,
IL10, CD200, PAX5, RAD1, RB1, ZEB1, TERT, TNF, VEGFA, TCL1A, TNFRSF10A, MALT1, IBTK, IGHV3OR16-7, HILPDA, IGK, LEF1, BACH2, MIR155, MIR16-1, MIR17, MIR17HG, LOC102723407, LOC102724971, ADAM10,
ALOX5, ANXA1, AR, BAX, BIK, PRDM1, BMP7, CASP8, RUNX2, CCNB1, CCNG1, CD28, CD36, CD40, CD70, CD74, CDK6, CDK7, CDKN1A, CTSC, CCR7, CNR1, CRP, CSF1R, CTAA1,
DCK, DNMT1, DPP4, ATN1, EIF4G2, CTTN, ESR2, EZH1, FASN, FCGR3A, FOXO1, FOXO3, FMOD, FUT1, GATA6, GLI1, GNAZ, CXCR3, GPT, GSTP1, HDAC1, HSPA5, IGF2, IGLV@, IL2,
IL4, IL12A, IL12B, TNFRSF9, LAIR1, LCK, LNPEP, LTB, MDM4, MIP, MKI67, MLH1, KMT2A, MMP9, MRC1, MSH2, MSX1, MT1A, MTAP, MYCN, NUCLEOLIN, NEDD8, NME1, NOTCH2, NTRK1,
PRDX1, PRKN, SERPINA5, PDE3B, PECAM1, SERPINB6, PIM1, PLSCR1, PMS1, PPP2R1B, PRELP, MAPK8, PSMD2, PTK2, NECTIN2, RAC1, RANGAP1, RGS13, SCN10A, CCL3, CCL19, SDC1, CXCL12, SETMAR, SHH,
SLC7A4, SMARCA1, SOX4, SOX12, ST14, STAT1, STAT5B, AURKA, MAP3K7, TAL1, TRBV20OR9-2, TGM2, TOP2A, TP73, NR2C2, VCP, LAT2, WEE1, WNT5A, CXCR4, KMT2D, ARID1A, CDC42BPA, CNTNAP1, TNFSF10,
DLEU2, BCL10, SOCS3, USP2, HACD1, AURKB, CD83, KLF4, ABCG2, APOBEC3B, TCL1B, HDAC6, PDZK1IP1, CFDP1, CAP1, MRPL28, SORBS1, IGF2BP3, TNFSF13B, SUB1, PIM2, TPX2, BRD4, SUZ12, PRAME,
FBXO10, GREM1, PDE7B, HPGDS, NXT1, GEMIN4, CRBN, MS4A4A, PAG1, PBK, MIB1, IL21, GAS5, RGS18, MUL1, E2F8, CD276, DOHH, ARHGAP24, ATRIP, CARD11, GLIS2, DNER, TP53INP1, BMS1P20,
BTLA, CCDC50, CBLL2, LINC01139, SLC35B2, MALAT1, LOC390714, MIR15A, MIR15B, MIR223, MIR18B, MIR506, MIR615, MIR92B, MEF2B, IGLL5, SAMD9L, ROR1-AS1, HAGLROS, LOC105379528, LOC110806263, H3P9, H3P10

UMLS: C0334634
